Organism: Homo sapiens
Source: PTMsigDB
Category: kinase substrate sites from in vitro kinase-to-phosphosite screens

Substrates and sites (82):
- ABCF1 (ATP binding cassette subfamily F member 1): S595
- ACTB (actin beta): S365
- ALDOA (aldolase, fructose-bisphosphate A): S17; T52
- ALDOC (aldolase, fructose-bisphosphate C): S17
- ARHGDIA (Rho GDP dissociation inhibitor alpha): S24
- BMPR2 (bone morphogenetic protein receptor type 2): S681; S375
- CAPZA1 (capping actin protein of muscle Z-line subunit alpha 1): S106
- CAPZA2 (capping actin protein of muscle Z-line subunit alpha 2): S9
- CAST (calpastatin): S456
- CCNH (cyclin H): T315
- CLASP1 (cytoplasmic linker associated protein 1): S246
- CLIC1 (CLIC family member 1): T155
- CLNS1A (chloride nucleotide-sensitive channel 1A): S102
- COLGALT1 (collagen beta(1-O)galactosyltransferase 1): S616
- CSE1L (chromosome segregation 1 like): S366
- CSRP1 (cysteine and glycine rich protein 1): S192
- DEK (DEK proto-oncogene): S197
- DIABLO (diablo IAP-binding mitochondrial protein): S177
- DYNLL1 (dynein light chain LC8-type 1): S14
- EEF1D (eukaryotic translation elongation factor 1 delta): S70
- EIF2S1 (eukaryotic translation initiation factor 2 subunit alpha): T279
- EIF2S2 (eukaryotic translation initiation factor 2 subunit beta): T111
- EIF3C (eukaryotic translation initiation factor 3 subunit C): S39
- EIF4EBP1 (eukaryotic translation initiation factor 4E binding protein 1): S112
- EIF5B (eukaryotic translation initiation factor 5B): S66; S113
- ERO1A (endoplasmic reticulum oxidoreductase 1 alpha): S145
- FASN (fatty acid synthase): S2198; S1129
- GPS1 (G protein pathway suppressor 1): S470
- GTF2F1 (general transcription factor IIF subunit 1): S217
- HDAC1 (histone deacetylase 1): S421
- HDAC2 (histone deacetylase 2): S392
- HDLBP (high density lipoprotein binding protein): S35
- HNRNPH1 (heterogeneous nuclear ribonucleoprotein H1): S63
- HSP90B1 (heat shock protein 90 beta family member 1): S439
- HSPA4 (heat shock protein family A (Hsp70) member 4): S414
- HSPA5 (heat shock protein family A (Hsp70) member 5): T648
- IPO5 (importin 5): S845
- KPNA2 (karyopherin subunit alpha 2): T61
- KPNA4 (karyopherin subunit alpha 4): S60
- KRI1 (KRI1 homolog): S171
- LARP1 (La ribonucleoprotein 1, translational regulator): S554
- LDHA (lactate dehydrogenase A): S310
- MAP4 (microtubule associated protein 4): S643; S1151
- MAPK1IP1L (mitogen-activated protein kinase 1 interacting protein 1 like): S6
- MOB4 (MOB family member 4, phocein): S191
- NAA10 (N-alpha-acetyltransferase 10, NatA catalytic subunit): S201
- NAP1L1 (nucleosome assembly protein 1 like 1): S10; S143
- NMD3 (NMD3 ribosome export adaptor): S468
- NUCLEOLIN (nucleolin multifunctional protein): T583
- P4HB (prolyl 4-hydroxylase subunit beta): S88
- PCNA (proliferating cell nuclear antigen): S261
- PDIA4 (protein disulfide isomerase family A member 4): S468; S470
- PGM1 (phosphoglucomutase 1): S477
- PKM (pyruvate kinase M1/2): S346; S287
- PLIN3 (perilipin 3): S136
- PSMA3 (proteasome 20S subunit alpha 3): S243
- PTMA (prothymosin alpha): T13
- RAN (RAN, member RAS oncogene family): S150
- RBBP7 (RB binding protein 7, chromatin remodeling factor): S354
- RPLP0 (ribosomal protein lateral stalk subunit P0): S242
- RPS18 (ribosomal protein S18): T60
- RPSA (ribosomal protein SA): S75
- SAE1 (SUMO1 activating enzyme subunit 1): S12
- SET (SET nuclear proto-oncogene): S38
- SF3A3 (splicing factor 3a subunit 3): S483
- SFN (stratifin): S37
- SHTN1 (shootin 1): S473
- ST13 (ST13 Hsp70 interacting protein): S75
- TKT (transketolase): S190
- TMX1 (thioredoxin related transmembrane protein 1): S247
- TPMT (thiopurine S-methyltransferase): S14
- TRMT112 (tRNA methyltransferase activator subunit 11-2): T118
- TUFM (Tu translation elongation factor, mitochondrial): S116
- TYSND1 (trypsin like peroxisomal matrix peptidase 1): S171
- UCHL3 (ubiquitin C-terminal hydrolase L3): S151
- UFD1 (ubiquitin recognition factor in ER associated degradation 1): S209
- USP14 (ubiquitin specific peptidase 14): S457
- VCP (valosin containing protein): S3; S13
- XRCC6 (X-ray repair cross complementing 6): S27
- YBX1 (Y-box binding protein 1): S167
- YWHAB (tyrosine 3-monooxygenase/tryptophan 5-monooxygenase activation protein beta): S39
- ZRANB2 (zinc finger RANBP2-type containing 2): S188

Kinase: BMPR1B (bone morphogenetic protein receptor type 1B)
